Organism: Homo sapiens
Source: Enrichr library Genome Browser PWMs
Set type: genes with a predicted binding motif of a transcription factor near the promoter
Resource: http://hgdownload.cse.ucsc.edu/goldenPath/hg18/database/

Genes (237):
24432 ABCE1 ABHD16A ADAP1 ADCY8 ADNP2 AFF4 AHI1 AKIRIN1 ALS2 ANAPC10 AREG ARIH1 ARL4D ATG5 ATL2 ATP6V0C AVPI1 BABAM2 BNIP3L BRAF C11orf87 C1orf35 CAMK2D CBX8
CCN4 CCNA2 CD2AP CDS1 CDX4 CENPE CHGB CHMP1B CHPF CLDN6 CLDN7 CLSTN3 CMSS1 CREM CRH CSDC2 CTC1 CXCL16 CYLD CYSTM1 DAAM2 DCTN1 DDX19A DDX28 DDX51
DEPDC4 DHX36 DIO2 DNAJC27 DNTTIP1 DUS2 DUSP1 EEF2 ELL2 ELOVL5 EPB41 EPHA2 FAM131A FAM174A FGF6 FLJ44313 FLT1 FOXD3 G3BP2 GEM GLI1 GLOD4 GNB4 GNL1 GPBP1
GPM6B GPR3 GTF3C1 H4C5 HAS1 HDX HS3ST2 HS3ST3A1 HSP90AB1 ID1 IKBKB ING4 INTS7 IRF2BPL IRX4 IRX6 JUND KCNA5 KCNF1 KCTD8 KICS2 KYAT1 LDHA LGR5 LMCD1
LOC130617 LOC130940 LOC144747 LOC253982 LOC63929 LOC90410 LOC93380 LTBP1 MAF MAFF MAOA MAP1LC3A MAP3K13 MAPK10 MBNL2 MCAM MITF MLF2 MRGPRF MRM3 MRRF MYL6 NCALD NDUFA10 NDUFB2
NEUROD6 NF1 NOC4L NOL4 NR2E1 NR4A2 NUBPL NUP214 NUP42 NUP98 OGDH OSBPL9 OSR1 PACRGL PAFAH1B1 PARD6A PCSK1 PDLIM3 PDP1 PEG3 PER1 PFAS PHACTR3 PITX2 PKP4
PLCD3 PNMA3 PNMA6A PNRC1 PPARGC1A PPM1A PPP1R15A PPP2R2A PRR3 PTPRU RAB25 RAD51C RAI1 RALGAPA1P1 RAMP RBKS RBM18 RBP5 RCAN1 RCE1 RELB RIPOR1 RNF44 RNF7 RPL41
RPRD1A RPS29 RUNDC3A RUSC1 RUSC1-AS1 SCAMP5 SCG2 SDHB SEMA4C SENP2 SEZ6L2 SGIP1 SIK1 SLC18A2 SLC25A25 SLC38A1 SNAP25 SPAG9 SPATA7 SST ST13 STAT3 SULT4A1 SUV39H2 SYNGR3
TBC1D32 TEX14 TGIF2 TH THADA THOC1 TIPRL TMEM147 TMEM39A TMEM59L TNFAIP1 TP53INP2 TRAF4 TRAP1 TSC22D2 TSPAN7 UBE2H UCN UMPS USP48 VGF VPS37B WFDC3 WNT10A YTHDC2
YWHAZ ZBTB11 ZBTB37 ZC3H10 ZFYVE27 ZIM2 ZMYND15 ZNF184 ZNF335 ZNF367 ZNF576 ZNF593

Gene set: TGACGTCA V$ATF3 Q6
